Set: TG(20:2n6/18:2(9Z,12Z)/o-18:0)
Species: Homo sapiens
Database: Harmonizome dataset HMDB Metabolites of Enzymes
Link: http://www.hmdb.ca/metabolites/HMDB53471
Set type: metabolite
Association: protein-metabolite associations by manual literature curation
Measurement: association by literature curation

Genes (34):
APOA1, APOA4, APOA5, APOB, APOC3, APOE, CD36, CEL, CES1, CETP, CPT1A, CPT1B, CPT2, DGAT1, DGAT2, LIPA, LIPC, LIPE, LIPF, LIPG, LPL, MGLL, MOGAT1, MOGAT2, MOGAT3,
MTTP, P4HB, PLB1, PNLIP, PNLIPRP1, PNLIPRP2, PNPLA3, PNPLA4, SLC27A1
